Organism: Rattus norvegicus
Source: Gene Ontology annotations
Aspect: biological process
Evidence codes: IDA direct assay; IEA electronic annotation; IEP expression pattern; ISO sequence orthology

Genes annotated directly (25):
- Abcc6 (ATP binding cassette subfamily C member 6): involved in, IEA; ISO
- Allc (allantoicase): acts upstream of or within, ISO
- Bmp6 (bone morphogenetic protein 6): involved in, IEP PMID:21736832
- C3 (complement C3): involved in, IEP PMID:12759143
- Ccnd1 (cyclin D1): involved in, IEP PMID:14566962
- Cd14 (CD14 molecule): involved in, IEP PMID:16180088
- Cnga3 (cyclic nucleotide gated channel subunit alpha 3): involved in, IDA PMID:11387380
- Enpp1 (ectonucleotide pyrophosphatase/phosphodiesterase 1): involved in, ISO
- Entpd6 (ectonucleoside triphosphate diphosphohydrolase 6): involved in, IDA PMID:11042118
- Fgf23 (fibroblast growth factor 23): involved in, IEP PMID:23608165
- Grin2a (glutamate ionotropic receptor NMDA type subunit 2A): involved in, IEA
- Grin2b (glutamate ionotropic receptor NMDA type subunit 2B): involved in, IEP PMID:20152124; IEA
- Hp (haptoglobin): involved in, IEP PMID:11300617
- Kcnc2 (potassium voltage-gated channel subfamily C member 2): involved in, IEP PMID:18775767
- Kcnip3 (potassium voltage-gated channel interacting protein 3): involved in, ISO
- Lipc (lipase C, hepatic type): involved in, IEP PMID:2046484
- Mdm2 (MDM2 proto-oncogene): involved in, IEP PMID:15165363
- Plcg2 (phospholipase C, gamma 2): involved in, IDA PMID:8958450
- Ryr2 (ryanodine receptor 2): involved in, IDA PMID:16971497
- Slc34a1 (solute carrier family 34 member 1): involved in, IEP PMID:18701629
- Slc34a3 (solute carrier family 34 member 3): involved in, IEP PMID:18701629
- Snca (synuclein alpha): involved in, IEA; ISO
- Sphk1 (sphingosine kinase 1): involved in, IEP PMID:18028875
- Thbs1 (thrombospondin 1): involved in, IEA; ISO
- Tnfrsf11b (TNF receptor superfamily member 11B): involved in, IEP PMID:16162295

Shown not to apply (1):
- D2hgdh (D-2-hydroxyglutarate dehydrogenase): involved in, IDA PMID:15070399

Further genes annotated to more specific terms (9):
Kcnj1, Kcna1, Ank3, Slc41a1, Nos3, Azgp1, Smpd3, Nr3c1, Fbp1

GO term: response to magnesium ion
Any process that results in a change in state or activity of a cell or an organism (in terms of movement, secretion, enzyme production, gene expression, etc.) as a result of a magnesium ion stimulus.
Identifier: GO:0032026
Parent terms: is a response to metal ion
Child terms with annotated genes: cellular response to magnesium ion (10)
